Set: insulin-like growth factor binding
Species: Homo sapiens
Database: Harmonizome dataset GO Molecular Function Annotations 2023
Description: Interacting selectively and non-covalently with an insulin-like growth factor, any member of a group of polypeptides that are structurally homologous to insulin and share many of its biological activities, but are immunologically distinct from it. (Gene Ontology, GO_0005520)
Link: http://amigo.geneontology.org/amigo/term/GO:0005520
Set type: molecular function
Association: gene-molecular function associations from curated gene annotations
Measurement: association by literature curation

Genes (16):
CCN2, IGF1R, IGF2R, IGFALS, IGFBP1, IGFBP2, IGFBP3, IGFBP4, IGFBP5, IGFBP6, INSR, ITGA6, ITGAV, ITGB3, ITGB4, LRP2
